carbon fixation
Pseudomonas aeruginosa PAO1, Gene Ontology annotations

A metabolic process in which carbon (usually derived from carbon dioxide) is incorporated into organic compounds (usually carbohydrates).

Identifier: GO:0015977
Synonyms: autotrophic CO2 fixation; autotrophic CO2 fixation pathway; autotrophy
Parent terms: is a metabolic process
Aspect: biological process
Evidence codes: IEA electronic annotation

Genes annotated directly (1):
- ppc (phosphoenolpyruvate carboxylase): involved in, IEA
